Gene list: histones
Species: Homo sapiens
Database: Harmonizome dataset GeneRIF Biological Term Annotations
Set type: biological term
Association: gene-biological term associations from literature-supported statements describing functions of genes
Measurement: association by literature curation

Genes (115):
- ANP32B (acidic nuclear phosphoprotein 32 family member B)
- ASF1A (anti-silencing function 1A histone chaperone)
- ASF1B (anti-silencing function 1B histone chaperone)
- ATRX (ATRX chromatin remodeler)
- AURKB (aurora kinase B)
- BBC3 (BCL2 binding component 3)
- BCL11A (BCL11 transcription factor A)
- BRPF1 (bromodomain and PHD finger containing 1)
- BTD (biotinidase)
- CASP8AP2 (caspase 8 associated protein 2)
- CBX5 (chromobox 5)
- CCR5 (C-C motif chemokine receptor 5)
- CDCA2 (cell division cycle associated 2)
- CDKN1A (cyclin dependent kinase inhibitor 1A)
- CDKN2A (cyclin dependent kinase inhibitor 2A)
- CFTR (CF transmembrane conductance regulator)
- CHD1 (chromodomain helicase DNA binding protein 1)
- CHD4 (chromodomain helicase DNA binding protein 4)
- CREBBP (CREB binding lysine acetyltransferase)
- CREM (cAMP responsive element modulator)
- CSTB (cystatin B)
- CTDP1 (CTD phosphatase 1)
- CTSL (cathepsin L)
- DEK (DEK proto-oncogene)
- ELANE (elastase, neutrophil expressed)
- EP300 (EP300 lysine acetyltransferase)
- EZH2 (enhancer of zeste 2 polycomb repressive complex 2 subunit)
- FOXP3 (forkhead box P3)
- H1-0 (H1.0 linker histone)
- H1-4 (H1.4 linker histone, cluster member)
- H2AC20 (H2A clustered histone 20)
- H2AX (H2A.X variant histone)
- H2AZ1 (H2A.Z variant histone 1)
- H2BC1 (H2B clustered histone 1)
- H2BC21 (H2B clustered histone 21)
- H3-4 (H3.4 histone, cluster member)
- H3C14 (H3 clustered histone 14)
- H4C14 (H4 clustered histone 14)
- H4C16 (H4 histone 16)
- HDAC1 (histone deacetylase 1)
- HDAC2 (histone deacetylase 2)
- HDAC8 (histone deacetylase 8)
- HIRA (histone cell cycle regulator)
- HLCS (holocarboxylase synthetase)
- HLTF (helicase like transcription factor)
- IGFBP2 (insulin like growth factor binding protein 2)
- IL4 (interleukin 4)
- IPO7 (importin 7)
- JMJD6 (jumonji domain containing 6, arginine demethylase and lysine hydroxylase)
- KAT2A (lysine acetyltransferase 2A)
- KAT2B (lysine acetyltransferase 2B)
- KDM1A (lysine demethylase 1A)
- KIAA0319 (KIAA0319)
- KLF1 (KLF transcription factor 1)
- MAPK14 (mitogen-activated protein kinase 14)
- MBD1 (methyl-CpG binding domain protein 1)
- MBD2 (methyl-CpG binding domain protein 2)
- MEF2A (myocyte enhancer factor 2A)
- MLLT10 (MLLT10 histone lysine methyltransferase DOT1L cofactor)
- MMP10 (matrix metallopeptidase 10)
- MTA1 (metastasis associated 1)
- NAP1L4 (nucleosome assembly protein 1 like 4)
- NASP (nuclear autoantigenic sperm protein)
- NFATC1 (nuclear factor of activated T cells 1)
- NFKB2 (nuclear factor kappa B subunit 2)
- NPM1 (nucleophosmin 1)
- NPM2 (nucleophosmin/nucleoplasmin 2)
- NPM3 (nucleophosmin/nucleoplasmin 3)
- NR0B2 (nuclear receptor subfamily 0 group B member 2)
- NR1H4 (nuclear receptor subfamily 1 group H member 4)
- NSD2 (nuclear receptor binding SET domain protein 2)
- OGT (O-linked N-acetylglucosamine (GlcNAc) transferase)
- PADI4 (peptidyl arginine deiminase 4)
- PARP1 (poly(ADP-ribose) polymerase 1)
- PELP1 (proline, glutamate and leucine rich protein 1)
- PF4 (platelet factor 4)
- PRDM1 (PR/SET domain 1)
- PRM1 (protamine 1)
- PRM2 (protamine 2)
- PRMT5 (protein arginine methyltransferase 5)
- PRMT6 (protein arginine methyltransferase 6)
- PROC (protein C, inactivator of coagulation factors Va and VIIIa)
- PSMC5 (proteasome 26S subunit, ATPase 5)
- PTMA (prothymosin alpha)
- RAD51 (RAD51 recombinase)
- RBBP4 (RB binding protein 4, chromatin remodeling factor)
- RNF168 (ring finger protein 168)
- RNF8 (ring finger protein 8)
- RPS6KA5 (ribosomal protein S6 kinase A5)
- SAP30 (Sin3A associated protein 30)
- SAP30L (SAP30 like)
- SET (SET nuclear proto-oncogene)
- SETP14 (SET pseudogene 14)
- SLC2A5 (solute carrier family 2 member 5)
- SNCA (synuclein alpha)
- SP1 (Sp1 transcription factor)
- SP3 (Sp3 transcription factor)
- STAT1 (signal transducer and activator of transcription 1)
- SUPT16H (SPT16 homolog, facilitates chromatin remodeling subunit)
- SUV39H1 (SUV39H1 histone lysine methyltransferase)
- TERT (telomerase reverse transcriptase)
- TET2 (tet methylcytosine dioxygenase 2)
- TFF1 (trefoil factor 1)
- THAP7 (THAP domain containing 7)
- TOPORS (TOP1 binding arginine/serine rich protein, E3 ubiquitin ligase)
- TP53 (tumor protein p53)
- TP53BP1 (tumor protein p53 binding protein 1)
- TRIP12 (thyroid hormone receptor interactor 12)
- UBR5 (ubiquitin protein ligase E3 component n-recognin 5)
- UHRF1 (ubiquitin like with PHD and ring finger domains 1)
- UNG (uracil DNA glycosylase)
- USP3 (ubiquitin specific peptidase 3)
- USP42 (ubiquitin specific peptidase 42)
- WT1 (WT1 transcription factor)
- YY1 (YY1 transcription factor)
